# Matrix Fibroblast Lung Mouse

Organism: Mus musculus
Source: Enrichr library CellMarker 2024
Set type: marker genes of a cell type
Resource: http://bio-bigdata.hrbmu.edu.cn/CellMarker/

Genes (156):
Adamts17, Adamts19, Adm, Adpgk, Agpat2, Angptl4, Arel1, Atxn2, B3galnt1, B4galt1, Bgn, Bmper, Brinp1, Capn5, Cass4, Ccbe1, Ccl11, Cd40, Cdh11, Cdo1, Cel, Cfh, Chst15, Cmklr1, Col13a1,
Col14a1, Col16a1, Col1a1, Col25a1, Col3a1, Col5a2, Col6a1, Col6a2, Col6a3, Colec12, Corin, Coxfa4l2, Cp, Csrp1, Dennd4a, Dock4, Dpep1, Dpt, Dtna, Dync2i1, Egflam, Eif4ebp1, Emilin1, Eml1, Enpep,
Fancc, Fblim1, Fbn1, Fgf10, Fhl1, Fmo2, Fn1, Fxyd1, G0s2, Gfm2, Gnpda2, Gpr153, Gpx3, Gria3, Gsn, Gstm2, Gulp1, Gyg1, H6pd, Hibadh, Hivep3, Hsd11b1, Ifitm1, Itga8, Kcnk5,
Kif13b, Lbh, Limch1, Lox, Loxl1, Lpar1, Lrp1, Lrp3, Lrpap1, Macf1, Maf, Mapt, Matn2, Meox2, Mfap4, Mme, Mrc2, Ndrg2, Nebl, Neo1, Nr2f2, Nrk, Nuak1, Ogn, Olfml3,
Osbpl5, P3h4, Pcolce, Phex, Pid1, Plekha6, Plpp3, Plxdc2, Pnisr, Ppm1k, Ppp1r14a, Prdx6, Prex2, Pkd1, Prkg2, Ptges, Ptgis, Pmp22, Tns1, Pygm, Ralb, Raver2, Rcan1, Rtn2, Serping1,
Sh3bgrl, Slc27a6, Slc36a2, Slc38a5, Slit2, Smim41, Snai2, Sord, Specc1l, Spon1, Srpx2, Stbd1, Svep1, Tacc1, Tcf21, Tgfb1i1, Thumpd1, Tiam2, Tmem119, Tmem38b, Tns3, Trim56, Trip6, Tslp, Ttc17,
Vcam1, Vegfd, Vldlr, Vstm4, Wnt2, Zyx
